NIK
Homo sapiens, KEA3, The Kinase Library library

Content: substrates predicted from peptide-array kinase motifs

Predicted substrates (916):
TERF1, ANKRD34A, CABLES2, MEPCE, RASAL2, PDE3B, ARHGEF18, ATRX, ABL1, MARCKSL1, KAT5, ADRA1D, IWS1, AQP9, ESR1, CEP170, NUMA1, TRPM2, LIMA1, TFRC, BAHD1, RACGAP1, ARMC1, BRD1, CRACDL,
GEM, SH3RF1, PLPP7, ILF3, CASP9, IGFBP1, POU5F1, GNA15, MARK4, TRIM17, MOB3A, GATA3, ZNF106, RSRC1, CPSF6, PDCD4, PARD3, KIF2C, DGKZ, DMTN, CDC42BPA, BLTP2, MATR3, NCOR1, SELENON,
ARHGEF26, SELL, ZNF805, RPS6, STIM1, TJP2, NEO1, GRK7, YWHAB, CRYBG1, MDC1, CHORDC1, TICRR, PLCL2, BNC1, COL16A1, TRPV1, DSP, LEMD2, CTR9, MSN, FHOD3, EGFR, SRSF1, SLX9,
ANKS1A, ZNF212, MICAL3, FRMD4B, GIT2, MAPKAP1, BOP1, DMAP1, RBM5, VRK1, CYTH1, TJP1, KIT, TRPS1, LMF2, STK24, GATA4, ESPL1, RIN2, NCK1, TNIK, SRSF2, PREX1, TFAP2A, MYL11,
OXR1, RGCC, NADK, H2AC19, ARHGAP39, PRP4K, IRF2BPL, HIVEP3, ABCB1, EPS15L1, ZC3HAV1, USP35, AMPH, PRKDC, DUSP11, WNK1, DAPK3, SAPCD2, GATA1, MTMR14, PELI1, OSBPL10, LIMCH1, KIF4A, BTK,
INF2, NUP93, INCENP, MRE11, EMSY, TASOR, SLC66A2, PRICKLE3, LBR, CCAR2, ATOSB, MEX3C, PXN, PPP1R11, ACAP1, BMP2K, ARHGAP27, RCSD1, DOT1L, LTF, SLC14A2, MYBPC3, FXYD1, CREB1, EPS8L1,
MYO18A, GANAB, ANKRD33B, OPRM1, PCF11, LIMK2, CABLES1, PATJ, RASGRP3, PLD1, MTUS1, MLXIPL, TRA2B, SRSF3, ADD3, PLEKHA4, ABL2, TBC1D1, SF3B1, MPRIP, CDKN1C, SH3RF3, HEXD, PABPC1L2A, GSDMD,
TBC1D4, CDCA7, NELFA, CDK13, BAG6, KIF2A, KLC2, STK38, GPATCH2, PPP1R10, DEPDC5, DDA1, PIKFYVE, SLC39A7, ZCCHC17, KDM1A, GPATCH8, NLGN4X, FOXP3, IRS4, EPS8L2, NOX5, PIK3R5, NSD1, ZC3H13,
SECISBP2L, RBM34, SLC4A1, PYGO2, CEP41, SETMAR, PHF3, CUX1, GEMIN5, PDE3A, ETHE1, LYAR, TRA2A, RPTOR, PPIP5K2, THOC5, ARHGEF7, ORC3, FRYL, TP53BP1, SNIP1, TERT, GTSE1, FAM47A, MAZ,
VTN, YLPM1, NAV1, KIF7, KAZN, REM1, ZFYVE26, RRAD, RASGRP1, TACC2, CDCA5, PTPN14, LMO7, KCNQ2, F11R, LPAR1, PIMREG, RARG, CREBZF, AEBP2, DMXL1, PIGB, MARK2, RAPGEF2, YTHDC1,
CDK18, SRSF11, RBM15B, MYCT1, DES, PLEK, ZC3H11B, PDE11A, EDC3, BOD1L1, CLK1, RTN4, CXADR, PRAM1, RPL28, DDX20, LYL1, AKAP5, USP13, PABIR1, CACNA1B, NHSL3, GABRB1, GRIN1, MAST4,
FGG, CCDC88B, FHDC1, SUN1, AICDA, BRCA1, CTBP1, RIPOR2, PYGB, PRPF38B, SSH1, MICALL1, DCLRE1C, NOLC1, GRAMD1B, SOX9, SSH3, BMPER, MAGI3, HK2, TAF15, HLCS, ZNF318, ALPK3, GCLM,
CERT1, CTDP1, CD74, RND3, IRAG2, CHD2, NHS, TRPM8, SRF, MYL9, TAOK1, TRPV6, NECTIN4, MYOF, KMT2A, PFKM, LURAP1, UCKL1, ABLIM1, DLGAP4, DONSON, IL1A, MFF, SHB, TKFC,
ALKBH5, S1PR1, MSX2, MYO1F, ZFP91, DLG5, SLC8B1, THRAP3, SCAF1, PABPC1L2B, ARHGAP23, PLCG2, KDM3B, LDB1, H2AX, RHBDF1, WNK4, CAMKK1, PPP1R12B, ZNF316, JUP, NUFIP2, IRF2BP2, DYNLRB1, DEF6,
MYBBP1A, NLRP3, CCPG1, DSN1, CACNA1C, PLEKHO1, IFI16, PFKFB3, ARHGAP19, SRSF4, DLC1, EPB41L4A, SLC9A1, NOP2, CTDSPL2, FTSJ3, HUWE1, HPS3, WDR44, KCNJ8, PITPNB, WDR81, NUMB, NCBP1, GRIA1,
SMARCB1, PPP1R8, BCCIP, ARAP2, NCK2, XIRP2, SACK1B, PPP1R1B, RAD17, RNF217, FOXP4, TNFRSF1A, CGNL1, RASAL3, RBM12B, INVS, CHKB, PLEKHA5, CIC, GRM7, RSBN1, SNURF, RASSF4, HMGN1, PHACTR4,
IRS1, KCNK12, ZZZ3, RAPGEF6, WDR62, NES, PIANP, TP53RK, PTPN22, SYNE4, GON4L, AKAP12, CBARP, ARHGAP25, CENPA, SRSF7, POU2F1, CDKN1A, MARK1, TACSTD2, GPR174, HNRNPL, MLLT3, GPSM2, ACIN1,
NGEF, DPYSL2, CLK3, PLEKHG3, SPAG9, ADRB2, ARHGEF12, SP1, BLNK, RAPH1, BRAF, H2AC20, NCF4, CDC25A, SYTL2, PRKD2, BRD2, SYNE2, TROAP, RBM12, MARCKS, SRBD1, AURKC, CAMSAP3, NDRG2,
IKZF1, H1-4, CDK11B, PIP5K1C, NEXN, DAXX, AKNA, ADRB1, TMC6, SH3PXD2A, DDX39A, TRPC1, THEMIS2, APBB2, NFATC2, ABR, CREBBP, SUPT6H, IKZF3, TTF1, EI24, CEP135, PHC2, PLXDC2, GRIPAP1,
YWHAZ, EYA1, LATS2, PTPDC1, DUSP9, VDR, PITPNM1, SORBS2, PLEKHG2, ATP1A1, KIF23, PPP2R5D, ENDOG, PLEKHA3, GRN, SAV1, ARX, MTMR10, SF1, STX5, SLA2, PACSIN2, SYN1, KRAS, LARP1,
TRIM33, KLF4, EIF4G1, MTF2, MMACHC, RAP1GAP, PTPN12, MMP14, SNRPA1, KIF14, SBSPON, CYS1, SYT6, AURKB, REM2, MYOD1, CAMSAP2, MSANTD4, CRACR2B, YWHAG, ADD2, JPH1, OBSCN, PLK1, COIL,
VANGL1, CTNNB1, UVSSA, CARD9, IQGAP2, MTCL2, SENP2, MB21D2, EXOC3L4, RBBP6, KLC3, CDCA7L, P4HA1, TPPP, CDK12, PRRT3, KLF2, GABRB3, RASSF1, ZFP36L1, RHBDF2, ATR, GATA2, CGB3, P2RY2,
KNL1, NF1, SETD2, KIF3A, SGO2, IRAG1, SETD1A, ZNF687, IER2, CARHSP1, CCDC86, CDK11A, CLCN2, GAS2L1, PBRM1, PPARGC1A, CHRM1, IQGAP3, AGAP3, ORAI1, KCNJ1, PRKD3, TP53, RPS3A, GATA6,
ARHGEF5, SLC18B1, HOXA9, PRKD1, CARMIL1, CCDC120, NCAPD2, KIF13B, PRM2, CAMKK2, RNF19A, ATF7-NPFF, ILDR1, DCAF10, HDAC6, RDX, ITCH, SAP30L, PA2G4, KPNA6, FOXP1, OSBPL3, PIK3AP1, CDC27, FGF1,
CHERP, SSTR5, DR1, EPB41L4B, PFKFB2, EP300, CRYBG3, MYO1E, SEMA6B, KIF19, PRRC2A, FAM219A, NGFR, NUCKS1, P3H3, LRRFIP1, STK11, DGAT1, TJP3, PAK4, ADRA1A, PABPC1, IRS2, TWIST1, NCF1,
NCAPH, H2AC18, PKP1, SPN, TAPT1, APTX, DVL3, SRSF6, OSBPL5, PPP1R12C, DOCK5, DDX3X, CDCA8, FMNL2, RNPS1, PANK2, TRIOBP, CLCN3, RNF111, ZNF787, ARHGEF38, STK39, RREB1, PHETA1, BSN,
WDR13, HRH1, SRGAP2, DOCK8, WDR4, ARHGAP35, PEBP1, CASKIN2, SHC1, KCTD15, POLR3D, CACNG2, HEATR3, DST, ESR2, YBX3, HEXIM1, AGAP2, KIF27, KIAA1217, KCNH2, WDR43, KIF1C, PHACTR2, TRPC6,
PPP1R3D, GPRIN1, TMEM200A, E2F1, USP43, GRWD1, CEP170B, PKD2, ARHGAP11A, TTC39B, CHEK2, LYST, NCAPD3, PLEKHA6, TBC1D30, STAR, HLA-A, CRACD, SYNPO2, H2BC3, RBM15, NUMBL, SP100, DUSP7, PPP1R3G,
ZDHHC5, ADD1, ILK, LLGL1, PML, PSRC1, RAB11FIP5, METAP2, H2AC21, REV3L, TNNT2, SLC4A4, PPP1R1A, CASKIN1, ZBTB44, APOBEC3B, TBC1D14, EZR, SMARCC1, EIF4B, NHERF1, CCM2L, TNNI3, MYO3A, HNRNPU,
SUPT16H, USP40, ARHGAP21, MINK1, HMGN5, ASH1L, BORCS6, NKX3-1, SEPTIN1, LARP4B, SPNS1, WIPF2, CAAP1, MAP3K2, AKAP9, KCNK3, CLK2, PHF14, CAMSAP1, UBA1, SPEN, AFF4, UBE2O, APOBEC3G, PPP1R1C,
DRD2, RAP1B, BLVRA, MAP3K7, HECTD1, H2AC6, UTP20, SRSF10, NFATC1, HSD17B11, RICTOR, ZC3H11A, SKA1, EOMES, KCNK9, ATP10B, RPL15, CDKN1B, NKAP, PPP1R13L, MAP3K11, CDCA2, RALGAPA2, CDK17, BCL2L11,
NFATC4, CCNYL1, PABPC4, RUNDC3A, EDNRA, KCNN2, SACK1H, ATF7, FOXA2, IFRD1, MCRIP1, MYO7B, PPP1R12A, HBP1, PPIL4, PABPC3, SKI, HIPK2, NSD2, CDC26, MIDEAS, EP400, EIF2AK3, RAB25, SYTL1,
ZFC3H1, RALA, PTK2, KPNA3, TAOK2, SAMSN1, GAS7, VHL, DDX41, AATF, RASGRP2, DLG1, FOXO1, LIMK1, NFX1, SLC9A3, PLXNB1, CGB5, PDE4D, KCNJ16, TPR, MARK3, TOR4A, CBX3, MLPH,
CYTH2, RGS18, ZNF264, MELK, KIAA1671, CGB8, NSMCE4A, CFTR, SCAF11, KANK1, UHRF1, ZNF609, PLEC, APC, PHF2, PPHLN1, FOXG1, URI1, PPP2R5C, KMT2B, SMCHD1, MKI67, PLEKHN1, DUOX1, SRRM2,
DOCK7, PLEKHM2, SRRM1, GOLGA4, CASP3, SUCO, CTPS1, EXD2, KCNJ12, RBM8A, BIRC6, NOP56, DENND1C, FARP2, SUN2, GPR15, ARRB1, LLGL2, JMJD6, CHD8, LAD1, PACS2, PCM1, MVD, SON,
ARHGAP9, PTPRA, APP, TCF20, SVIL, SIPA1, IL2RA, RARA, SPECC1L, ELF1, LRFN1, KCNQ3, TTN, TRPM4, CEP128, PPM1H, FHOD1, SPEG, ATF1, PALLD, ERBB2, SHANK3, SMARCC2, MORC3, NOS3,
PYGM, PAK6, SALL3, TESK1, PRDM2, UBR5, MCOLN2, PIN1, E4F1, PFKP, MAP4K4, CDC25B, ARHGEF17, SRC, SRCAP, CDR2L
